Organism: Mus musculus
Source: MSigDB 2026.2.Mm, Mammalian Phenotype Ontology

Members (145):
- Abl1 (Abl proto-oncogene 1, non-receptor tyrosine kinase)
- Aire (autoimmune regulator)
- Akap13 (A kinase anchor protein 13)
- Apex2 (apurinic/apyrimidinic endonuclease 2)
- Bcl11b (B cell leukemia/lymphoma 11B)
- Bcl2 (B cell leukemia/lymphoma 2)
- Bcl2l11 (BCL2 like 11)
- Birc6 (baculoviral IAP repeat-containing 6)
- Bmi1 (Bmi1 proto-oncogene, polycomb ring finger)
- Braf (B-Raf proto-oncogene, serine/threonine kinase)
- Cacna2d2 (calcium channel, voltage-dependent, alpha 2/delta subunit 2)
- Cacnb4 (calcium channel, voltage-dependent, beta 4 subunit)
- Casp9 (caspase 9)
- Cbx2 (chromobox 2)
- Cbx4 (chromobox 4)
- Ccne1 (cyclin E1)
- Ccnt1 (cyclin T1)
- Ccr2 (C-C motif chemokine receptor 2)
- Ccr4 (C-C motif chemokine receptor 4)
- Cd247 (CD247 antigen)
- Cd28 (CD28 antigen)
- Cdk6 (cyclin dependent kinase 6)
- Cdkn1a (cyclin dependent kinase inhibitor 1A)
- Cdkn2a (cyclin dependent kinase inhibitor 2A)
- Cftr (CF transmembrane conductance regulator)
- Chi3l1 (chitinase 3 like 1)
- Cops6 (COP9 signalosome subunit 6)
- Coro1a (coronin, actin binding protein 1A)
- Crlf2 (cytokine receptor-like factor 2)
- Csf1 (colony stimulating factor 1 (macrophage))
- Ctc1 (CTS telomere maintenance complex component 1)
- Ctsl (cathepsin L)
- Cx3cr1 (C-X3-C motif chemokine receptor 1)
- Cxcl10 (C-X-C motif chemokine ligand 10)
- Cyrib (CYFIP related Rac1 interactor B)
- Dnmt3b (DNA methyltransferase 3B)
- Dtx1 (deltex 1, E3 ubiquitin ligase)
- Eef1e1 (eukaryotic translation elongation factor 1 epsilon 1)
- Esr1 (estrogen receptor 1 (alpha))
- Ets1 (Ets proto-oncogene 1, transcription factor)
- Faim (Fas apoptotic inhibitory molecule)
- Fam210b
- Fas (Fas cell surface death receptor)
- Flg (filaggrin)
- Foxn1 (forkhead box N1)
- Foxp3 (forkhead box P3)
- Fyn (Fyn proto-oncogene, Src family tyrosine kinase)
- Gba1 (glucosylceramidase beta 1)
- Gt(ROSA)26Sor (gene trap ROSA 26, Philippe Soriano)
- H2-Aa (histocompatibility 2, class II antigen A, alpha)
- Hr (Hr, lysine demethylase and nuclear receptor corepressor)
- Ibtk (inhibitor of Bruton agammaglobulinemia tyrosine kinase)
- Ifng (interferon gamma)
- Ifngr1 (interferon gamma receptor 1)
- Ikzf1 (IKAROS family zinc finger 1)
- Il13 (interleukin 13)
- Il15ra (interleukin 15 receptor, alpha chain)
- Il2 (interleukin 2)
- Il21r (interleukin 21 receptor)
- Il2rg (interleukin 2 receptor, gamma chain)
- Il4 (interleukin 4)
- Il6st (interleukin 6 signal transducer)
- Ing1 (inhibitor of growth family, member 1)
- Itfg2 (integrin alpha FG-GAP repeat containing 2)
- Itpkb (inositol 1,4,5-trisphosphate 3-kinase B)
- Klf13 (Kruppel-like transcription factor 13)
- Lama2 (laminin, alpha 2)
- Lat (linker for activation of T cells)
- Lck (lck proto-oncogene, Src family tyrosine kinase)
- Lcn2 (lipocalin 2)
- Lcp2 (lymphocyte cytosolic protein 2)
- Lig1 (ligase I, DNA, ATP-dependent)
- Lrrc8a (leucine rich repeat containing 8A VRAC subunit A)
- Map2k6 (mitogen-activated protein kinase kinase 6)
- Mdm2 (MDM2 proto-oncogene)
- Mdm4 (MDM4 regulator of p53)
- Mlf1 (myeloid leukemia factor 1)
- Mtor (mechanistic target of rapamycin kinase)
- Ncoa3 (nuclear receptor coactivator 3)
- Nfatc2 (nuclear factor of activated T cells, cytoplasmic, calcineurin dependent 2)
- Nfe2l2 (nuclear factor, erythroid derived 2, like 2)
- Nfkb2 (nuclear factor of kappa light polypeptide gene enhancer in B cells 2, p49/p100)
- Nfkbid (nuclear factor of kappa light polypeptide gene enhancer in B cells inhibitor, delta)
- Nhej1 (non-homologous end joining factor 1)
- Nr3c1 (nuclear receptor subfamily 3, group C, member 1)
- Ntan1 (N-terminal Asn amidase)
- Oprm1 (opioid receptor, mu 1)
- Orai1 (ORAI calcium release-activated calcium modulator 1)
- Parl (presenilin associated, rhomboid-like)
- Perp (PERP, TP53 apoptosis effector)
- Pkhd1 (polycystic kidney and hepatic disease 1)
- Pnp (purine-nucleoside phosphorylase)
- Polb (polymerase (DNA directed), beta)
- Pole3 (polymerase (DNA directed), epsilon 3 (p17 subunit))
- Polg (polymerase (DNA directed), gamma)
- Pomc (pro-opiomelanocortin-alpha)
- Prdm1 (PR domain containing 1, with ZNF domain)
- Prf1 (perforin 1 (pore forming protein))
- Prkcq (protein kinase C, theta)
- Prkdc (protein kinase, DNA activated, catalytic polypeptide)
- Ptpn2 (protein tyrosine phosphatase, non-receptor type 2)
- Ptpn22 (protein tyrosine phosphatase, non-receptor type 22 (lymphoid))
- Ptpn6 (protein tyrosine phosphatase, non-receptor type 6)
- Ptprc (protein tyrosine phosphatase receptor type C)
- Rap1gds1 (RAP1, GTP-GDP dissociation stimulator 1)
- Rcbtb2 (regulator of chromosome condensation (RCC1) and BTB (POZ) domain containing protein 2)
- Ripk1 (receptor (TNFRSF)-interacting serine-threonine kinase 1)
- Rnf128 (ring finger protein 128)
- Rnf8 (ring finger protein 8)
- Rorc (RAR-related orphan receptor gamma)
- Rps27l (ribosomal protein S27-like)
- Runx1 (runt related transcription factor 1)
- Setd7 (SET domain containing (lysine methyltransferase) 7)
- Sharpin (SHANK-associated RH domain interacting protein)
- Sigirr (single immunoglobulin and toll-interleukin 1 receptor (TIR) domain)
- Sirt6 (sirtuin 6)
- Slc40a1 (solute carrier family 40 (iron-regulated transporter), member 1)
- Smad3 (SMAD family member 3)
- St14 (suppression of tumorigenicity 14 (colon carcinoma))
- Stat3 (signal transducer and activator of transcription 3)
- Steap3 (STEAP family member 3)
- Stk38 (serine/threonine kinase 38)
- Stub1 (STIP1 homology and U-Box containing protein 1)
- Tgfb1 (transforming growth factor, beta 1)
- Ticam1 (TIR domain containing adaptor molecule 1)
- Timd4 (T cell immunoglobulin and mucin domain containing 4)
- Tiparp (TCDD-inducible poly(ADP-ribose) polymerase)
- Tle4 (transducin-like enhancer of split 4)
- Tlr2 (toll-like receptor 2)
- Tlr7 (toll-like receptor 7)
- Tlx1 (T cell leukemia, homeobox 1)
- Tmem109 (transmembrane protein 109)
- Tnfaip8l2 (tumor necrosis factor, alpha-induced protein 8-like 2)
- Tnfrsf9 (tumor necrosis factor receptor superfamily, member 9)
- Tnfsf14 (tumor necrosis factor (ligand) superfamily, member 14)
- Traf2 (TNF receptor-associated factor 2)
- Trp53 (transformation related protein 53)
- Trp73 (transformation related protein 73)
- Twsg1 (twisted gastrulation BMP signaling modulator 1)
- Tyk2 (tyrosine kinase 2)
- Usp4 (ubiquitin specific peptidase 4)
- Vdr (vitamin D (1,25-dihydroxyvitamin D3) receptor)
- Was (Wiskott-Aldrich syndrome)
- Wt1 (WT1 transcription factor)
- Zap70 (zeta-chain (TCR) associated protein kinase)

Set: MP_ABNORMAL_IMMUNE_ORGAN_PHYSIOLOGY
any functional anomaly of the organs of the immune system
Exact source: MP:0003762
